Organism: Homo sapiens
Source: Harmonizome dataset HPO Gene-Disease Associations
Set type: phenotype
Association: gene-phenotype associations by mapping disease genes to disease phenotypes
Measurement: association by data aggregation

Genes (128):
- LEMD3 (LEM domain containing 3)
- DUSP6 (dual specificity phosphatase 6)
- PROKR2 (prokineticin receptor 2)
- TREM2 (triggering receptor expressed on myeloid cells 2)
- ARSB (arylsulfatase B)
- FGFR1 (fibroblast growth factor receptor 1)
- PEX26 (peroxisomal biogenesis factor 26)
- SLCO5A1 (solute carrier organic anion transporter family member 5A1)
- COL9A1 (collagen type IX alpha 1 chain)
- LIFR (LIF receptor subunit alpha)
- LBR (lamin B receptor)
- ANOS1 (anosmin 1)
- SEMA3A (semaphorin 3A)
- FIG4 (FIG4 phosphoinositide 5-phosphatase)
- HDAC6 (histone deacetylase 6)
- COL11A1 (collagen type XI alpha 1 chain)
- FGFR3 (fibroblast growth factor receptor 3)
- PROK2 (prokineticin 2)
- FLRT3 (fibronectin leucine rich transmembrane protein 3)
- PEX2 (peroxisomal biogenesis factor 2)
- PHYH (phytanoyl-CoA 2-hydroxylase)
- COL9A3 (collagen type IX alpha 3 chain)
- IFT80 (intraflagellar transport 80)
- TRAPPC2 (trafficking protein particle complex subunit 2)
- FAT4 (FAT atypical cadherin 4)
- DCHS1 (dachsous cadherin-related 1)
- DYNC2I2 (dynein 2 intermediate chain 2)
- ACTB (actin beta)
- IDUA (alpha-L-iduronidase)
- FEZF1 (FEZ family zinc finger 1)
- PEX12 (peroxisomal biogenesis factor 12)
- ANKH (ANKH inorganic pyrophosphate transport regulator)
- ACTG1 (actin gamma 1)
- PTEN (phosphatase and tensin homolog)
- PEX6 (peroxisomal biogenesis factor 6)
- HBB (hemoglobin subunit beta)
- HESX1 (HESX homeobox 1)
- TCOF1 (treacle ribosome biogenesis factor 1)
- BMPR1B (bone morphogenetic protein receptor type 1B)
- SMARCAL1 (SNF2 related chromatin remodeling annealing helicase 1)
- FLNB (filamin B)
- NEK1 (NIMA related kinase 1)
- HSPG2 (heparan sulfate proteoglycan 2)
- HS6ST1 (heparan sulfate 6-O-sulfotransferase 1)
- NSMF (NMDA receptor synaptonuclear signaling and neuronal migration factor)
- B3GALT6 (beta-1,3-galactosyltransferase 6)
- STAC3 (SH3 and cysteine rich domain 3)
- SULF1 (sulfatase 1)
- TRIP11 (thyroid hormone receptor interactor 11)
- PEX11B (peroxisomal biogenesis factor 11 beta)
- FAM111A (FAM111 trypsin like peptidase A)
- HMGA2 (high mobility group AT-hook 2)
- DYNC2I1 (dynein 2 intermediate chain 1)
- NFIX (nuclear factor I X)
- LMX1B (LIM homeobox transcription factor 1 beta)
- WDR19 (WD repeat domain 19)
- SF3B4 (splicing factor 3b subunit 4)
- CTSK (cathepsin K)
- GDF5 (growth differentiation factor 5)
- IL17RD (interleukin 17 receptor D)
- COMP (cartilage oligomeric matrix protein)
- PEX7 (peroxisomal biogenesis factor 7)
- SOX10 (SRY-box transcription factor 10)
- LMNA (lamin A/C)
- IFT172 (intraflagellar transport 172)
- COL9A2 (collagen type IX alpha 2 chain)
- PEX14 (peroxisomal biogenesis factor 14)
- COL10A1 (collagen type X alpha 1 chain)
- PCYT1A (phosphate cytidylyltransferase 1A, choline)
- PEX5 (peroxisomal biogenesis factor 5)
- IFT140 (intraflagellar transport 140)
- ALDH3A2 (aldehyde dehydrogenase 3 family member A2)
- COL3A1 (collagen type III alpha 1 chain)
- NEU1 (neuraminidase 1)
- FUCA1 (alpha-L-fucosidase 1)
- POLR1D (RNA polymerase I and III subunit D)
- GJA1 (gap junction protein alpha 1)
- TMEM165 (transmembrane protein 165)
- FGF8 (fibroblast growth factor 8)
- KISS1R (KISS1 receptor)
- SLC26A2 (solute carrier family 26 member 2)
- DYM (dymeclin)
- COL11A2 (collagen type XI alpha 2 chain)
- PEX1 (peroxisomal biogenesis factor 1)
- PTH1R (parathyroid hormone 1 receptor)
- DYNC2H1 (dynein cytoplasmic 2 heavy chain 1)
- PEX3 (peroxisomal biogenesis factor 3)
- CDH3 (cadherin 3)
- CHST3 (carbohydrate sulfotransferase 3)
- TRPV4 (transient receptor potential cation channel subfamily V member 4)
- WDR35 (WD repeat domain 35)
- ACP5 (acid phosphatase 5, tartrate resistant)
- CHD7 (chromodomain helicase DNA binding protein 7)
- TGFB1 (transforming growth factor beta 1)
- CTSA (cathepsin A)
- PEX10 (peroxisomal biogenesis factor 10)
- GNAS (GNAS complex locus)
- SLC39A13 (solute carrier family 39 member 13)
- TTC21B (tetratricopeptide repeat domain 21B)
- SBDS (SBDS ribosome maturation factor)
- FLNA (filamin A)
- PEX16 (peroxisomal biogenesis factor 16)
- CDKN1C (cyclin dependent kinase inhibitor 1C)
- KIF22 (kinesin family member 22)
- ERF (ETS2 repressor factor)
- RMRP (RNA component of mitochondrial RNA processing endoribonuclease)
- TBXAS1 (thromboxane A synthase 1)
- SPRY4 (sprouty RTK signaling antagonist 4)
- RUNX2 (RUNX family transcription factor 2)
- XYLT1 (xylosyltransferase 1)
- B4GALT7 (beta-1,4-galactosyltransferase 7)
- TYROBP (transmembrane immune signaling adaptor TYROBP)
- FGF17 (fibroblast growth factor 17)
- POLR1C (RNA polymerase I and III subunit C)
- PEX13 (peroxisomal biogenesis factor 13)
- WDR11 (WD repeat domain 11)
- TACR3 (tachykinin receptor 3)
- KCNJ8 (potassium inwardly rectifying channel subfamily J member 8)
- ZMPSTE24 (zinc metallopeptidase STE24)
- DDR2 (discoidin domain receptor tyrosine kinase 2)
- ACAN (aggrecan)
- ABCC9 (ATP binding cassette subfamily C member 9)
- PEX19 (peroxisomal biogenesis factor 19)
- AKT1 (AKT serine/threonine kinase 1)
- MMP13 (matrix metallopeptidase 13)
- COL2A1 (collagen type II alpha 1 chain)
- EIF2AK3 (eukaryotic translation initiation factor 2 alpha kinase 3)
- MATN3 (matrilin 3)

Gene list: skeletal dysplasia
A general term describing features characterized by abnormal development of bones and connective tissues. (Human Phenotype Ontology, HP_0002652)
Link: http://compbio.charite.de/hpoweb/showterm?id=HP:0002652
